Structure: Cpppppd
Species: Caenorhabditis elegans
Database: WormBase anatomy annotations
Description: Embryonic cell of pedigree Cpppppd.
Identifier: WBbt:0006113
Parent terms: is a body wall muscle cell from C lineage; is a embryonic cell; is a DMR muscle

Genes expressed here (4):
- egl-5 (Homeobox protein egl-5): WBPaper00040986
- hcp-3 (Histone H3-like centromeric protein hcp-3): uncertain, WBPaper00005281
- hlh-1 (Myoblast determination protein 1 homolog): WBPaper00001358; WBPaper00002044
- pha-1 (F-box domain-containing protein;FTH domain-containing protein): WBPaper00002047
